# axoneme

Organism: Homo sapiens
Source: Gene Ontology annotations
Aspect: cellular component
Evidence codes: IBA biological aspect of ancestor; IC inferred by curator; IDA direct assay; IEA electronic annotation; IEP expression pattern; IMP mutant phenotype; ISS sequence or structural similarity; NAS non-traceable author statement; TAS traceable author statement

The bundle of microtubules and associated proteins that forms the core of cilia (also called flagella) in eukaryotic cells and is responsible for their movements.

Genes annotated directly (86):
- AKAP14 (A-kinase anchoring protein 14): located in, IDA PMID:12475942
- ARL6 (ARF like GTPase 6): is active in, IBA | located in, ISS
- BRWD1 (bromodomain and WD repeat domain containing 1): located in, IMP PMID:33389130
- C1orf87 (chromosome 1 open reading frame 87): located in, IDA PMID:28282151; IEA
- CCDC146 (coiled-coil domain containing 146): located in, IDA PMID:38441556; IEA
- CCDC17 (coiled-coil domain containing 17): located in, IDA PMID:28282151; IEA
- CCDC181 (coiled-coil domain containing 181): located in, IDA PMID:28282151; IEA
- CCDC39 (coiled-coil domain 39 molecular ruler complex subunit): is active in, TAS (part of motile cilium) PMID:26387594; IBA | located in, IDA PMID:21131972; IDA PMID:21131974; IDA PMID:26387594; IEA
- CCDC40 (coiled-coil domain 40 molecular ruler complex subunit): is active in, TAS (part of motile cilium) PMID:26387594 | located in, IDA PMID:23255504
- CCDC66 (coiled-coil domain containing 66): located in, IDA PMID:36606424; IEA
- CCSAP (centriole, cilia and spindle associated protein): is active in, IBA | located in, IDA PMID:22493317; IEA
- CFAP119 (cilia and flagella associated protein 119): is active in, IEA
- CFAP161 (cilia and flagella associated protein 161): is active in, IEA | located in, IEA
- CFAP206 (cilia and flagella associated protein 206): is active in, IBA | located in, NAS PMID:36417862; ISS; IEA
- CFAP210 (cilia and flagella associated protein 210): located in, IDA PMID:28282151; IEA
- CFAP221 (cilia and flagella associated protein 221): located in, IDA PMID:31636325; ISS; IEA
- CFAP45 (cilia and flagella associated protein 45): located in, IDA (part of epithelium of trachea) PMID:33139725; IEA
- CFAP52 (cilia and flagella associated protein 52): located in, IMP (part of 9+2 motile cilium; part of epithelium of trachea) PMID:33139725; IEA
- CFAP53 (cilia and flagella associated protein 53): located in, IDA PMID:25504577; IEA
- CFAP61 (cilia and flagella associated protein 61): located in, IDA PMID:28282151; IDA (part of sperm flagellum) PMID:35387802; IDA (part of flagellated sperm cell; part of sperm flagellum) PMID:36659204; ISS; 1 more
- CFAP68 (cilia and flagella associated protein 68): located in, IDA PMID:36191189; IEA
- CFAP77 (cilia and flagella associated protein 77): located in, IDA PMID:28282151; IEA
- CFAP90 (cilia and flagella associated protein 90): located in, IDA PMID:36191189; IEA
- CLXN (calaxin): located in, NAS PMID:35006274; IEA
- CYB5D1 (cytochrome b5 domain containing 1): located in, NAS PMID:36417862; IEA
- DCDC2 (doublecortin domain containing 2): is active in, IBA | located in, IDA PMID:25557784; IDA PMID:27319779; IEA
- DNAAF1 (dynein axonemal assembly factor 1): is active in, IBA | located in, IDA PMID:18385425
- DNAAF19 (dynein axonemal assembly factor 19): located in, ISS PMID:22581229
- DNAH1 (dynein axonemal heavy chain 1): located in, IMP PMID:24360805; IEA
- DNAH11 (dynein axonemal heavy chain 11): is active in, IBA | located in, IDA PMID:31178125; IEA
- DNAH17 (dynein axonemal heavy chain 17): is active in, IBA | located in, IDA PMID:31178125; IEA
- DNAH2 (dynein axonemal heavy chain 2): is active in, IBA | located in, IDA PMID:31178125; IEA
- DNAH5 (dynein axonemal heavy chain 5): located in, IDA PMID:15750039; IDA PMID:16492982; IDA (part of respiratory tract epithelial cell) PMID:18950741; IDA PMID:23849778; 6 more
- DNAH8 (dynein axonemal heavy chain 8): located in, IDA PMID:31178125; IMP PMID:32619401; IEA
- DNAH9 (dynein axonemal heavy chain 9): is active in, IBA | located in, IDA PMID:11104725; IDA (part of respiratory tract epithelial cell) PMID:11839535; IDA PMID:15750039; IDA (part of respiratory tract epithelial cell) PMID:18950741; 3 more
- DNAI2 (dynein axonemal intermediate chain 2): located in, IMP PMID:11153919; IDA (part of respiratory tract epithelial cell) PMID:18950741; IDA PMID:23849778; IEA
- DNAJB13 (DnaJ heat shock protein family (Hsp40) member B13): located in, NAS PMID:36417862; IEA
- DNALI1 (dynein axonemal light intermediate chain 1): is active in, IBA | located in, IDA PMID:23849778; IDA (part of 9+2 motile cilium; part of respiratory tract epithelial cell) PMID:26909801; IDA PMID:31178125; IEA
- DRC1 (dynein regulatory complex subunit 1): is active in, IBA | located in, NAS PMID:37258679; ISS; IEA
- DRC10 (dynein regulatory complex subunit 10): located in, NAS PMID:37258679
- DRC11 (dynein regulatory complex subunit 11): located in, NAS PMID:37258679
- DRC2 (dynein regulatory complex subunit 2): is active in, IBA | located in, NAS PMID:37258679
- DRC3 (dynein regulatory complex subunit 3): located in, IDA PMID:26387594; NAS PMID:37258679; IEA
- DRC4 (dynein regulatory complex subunit 4): is active in, IEP (part of motile cilium) PMID:26387594; IMP PMID:26387594 | located in, IDA PMID:16643277; IDA PMID:26387594; NAS PMID:37258679; IEA
- DRC5 (dynein regulatory complex subunit 5): located in, NAS PMID:37258679
- DRC7 (dynein regulatory complex subunit 7): located in, NAS PMID:37258679; IEA
- DRC8 (dynein regulatory complex subunit 8): located in, NAS PMID:37258679
- DRC9 (dynein regulatory complex subunit 9): located in, NAS PMID:37258679
- DYDC1 (DPY30 domain containing 1): is active in, IBA | located in, NAS PMID:36417862
- DYNLL2 (dynein light chain LC8-type 2): located in, NAS PMID:36417862
- DYNLT2B (dynein light chain Tctex-type 2B): colocalizes with, IDA (part of ciliated cell) PMID:25830415
- DYNLT4 (dynein light chain Tctex-type 4): located in, IDA PMID:23789093; IEA
- ERICH3 (glutamate rich 3): located in, IDA PMID:28282151; IEA
- FBXL13 (F-box and leucine rich repeat protein 13): located in, NAS PMID:37258679
- IFT140 (intraflagellar transport 140): is active in, IBA | located in, ISS (part of skeleton; part of kidney; part of camera-type eye); IEA
- INPP5E (inositol polyphosphate-5-phosphatase E): is active in, IBA | located in, IDA PMID:19668215; IEA
- MAP1LC3B (microtubule associated protein 1 light chain 3 beta): located in, ISS
- MAP4 (microtubule associated protein 4): located in, IDA (part of retinal pigment epithelial cell) PMID:23572511
- MNS1 (meiosis specific nuclear structural 1): located in, IDA PMID:30148830; IEA
- NME5 (NME/NM23 family member 5): located in, NAS PMID:36417862
- NME8 (NME/NM23 family member 8): is active in, IBA | located in, ISS (part of spermatid; existence overlaps spermatogenesis); IEA
- ODAD1 (outer dynein arm docking complex subunit 1): is active in, IBA | located in, IDA PMID:25192045; NAS PMID:35006274; IEA
- ODAD2 (outer dynein arm docking complex subunit 2): located in, IDA PMID:23849778; IDA PMID:24203976; NAS PMID:35006274; IEA
- ODAD3 (outer dynein arm docking complex subunit 3): located in, IDA PMID:25192045; NAS PMID:35006274; IEA
- ODAD4 (outer dynein arm docking complex subunit 4): located in, IDA (part of 9+2 motile cilium; part of nasal cavity respiratory epithelium epithelial cell of viscerocranial mucosa) PMID:27486780; NAS PMID:35006274; IEA
- PIK3C3 (phosphatidylinositol 3-kinase catalytic subunit type 3): located in, ISS
- PRKACA (protein kinase cAMP-activated catalytic subunit alpha): colocalizes with, IDA PMID:12475942
- PRKAR1A (protein kinase cAMP-dependent type I regulatory subunit alpha): colocalizes with, IDA PMID:12475942
- PRKAR2A (protein kinase cAMP-dependent type II regulatory subunit alpha): colocalizes with, IDA PMID:12475942
- ROPN1L (rhophilin associated tail protein 1 like): located in, NAS PMID:36417862
- RPGRIP1L (RPGRIP1 like): located in, IDA PMID:17558409; IEA
- RSPH1 (radial spoke head component 1): located in, NAS PMID:36417862; IEA
- RSPH14 (radial spoke head 14 homolog): located in, NAS PMID:36417862
- RSPH3 (radial spoke head 3): located in, NAS PMID:36417862; IEA
- RSPH4A (radial spoke head component 4A): is active in, IBA | located in, IC PMID:19200523; IDA PMID:23255504; NAS PMID:36417862; IEA
- RSPH9 (radial spoke head component 9): is active in, IBA | located in, IC PMID:19200523; IDA (part of 9+2 motile cilium; part of respiratory tract epithelial cell) PMID:26909801; NAS PMID:36417862; ISS; 1 more
- SAXO6 (stabilizer of axonemal microtubules 6): located in, IDA PMID:41742423
- SEPTIN2 (septin 2): located in, IDA (part of retinal pigment epithelial cell) PMID:23572511
- SEPTIN7 (septin 7): located in, IDA (part of retinal pigment epithelial cell) PMID:23572511; ISS; IEA
- SEPTIN9 (septin 9): located in, IDA (part of retinal pigment epithelial cell) PMID:23572511
- SPACA9 (sperm acrosome associated 9): located in, IDA PMID:28282151; IEA
- SPAG6 (sperm associated antigen 6): is active in, IBA | located in, IDA (part of sperm; part of sperm flagellum) PMID:10493827; ISS; IEA
- SPATA7 (spermatogenesis associated 7): is active in, IBA | located in, IDA PMID:25398945; IEA
- SSNA1 (SS nuclear autoantigen 1): located in, IDA PMID:12640030
- TOGARAM1 (TOG array regulator of axonemal microtubules 1): located in, IDA PMID:32453716; IEA
- TUBB4A (tubulin beta 4A class IVa): located in, IDA PMID:12475942

Genes annotated directly: located in, IEA (71):
AK8, ARL16, B9D1, B9D2, BBS5, CENPF, CFAP100, CFAP107, CFAP126, CFAP141, CFAP144, CFAP20, CFAP276, CFAP300, CFAP57, CFAP65, CFAP73, CFAP95, CIMIP2B, CIMIP2C, CTSH, CYS1, DNAH10, DNAH14, DNAH3,
DNAH6, DNAH7, DNAI1, DNAL1, DNAL4, EFHB, EFHC2, ENKD1, ENKUR, EYS, GNAT3, IFT80, KATNIP, KIF19, MAK, MARK4, NEK8, NME7, NME9, NPHP1, NUBP1, NUBP2, PACRG, PIERCE1, PIERCE2,
RAB8A, RIBC2, RPGR, RPGRIP1, RSPH10B, RSPH10B2, SAXO1, SPAG8, SPEF2, STK36, TEKT1, TEKT2, TEKT3, TEKT4, TEKTIP1, TPGS1, TTC21B, TTLL1, TTLL6, TULP3, USP9X

Genes annotated directly: is active in, IBA | located in, ISS; IEA (7):
- CFAP43 (cilia and flagella associated protein 43)
- DYNC2LI1 (dynein cytoplasmic 2 light intermediate chain 1)
- RP1L1 (RP1 like 1)
- SPEF1 (sperm flagellar and cilia associated 1)
- TTLL3 (tubulin tyrosine ligase like 3)
- TTLL8 (tubulin tyrosine ligase like 8)
- WDR35 (WD repeat domain 35)

Genes annotated directly: located in, ISS; IEA (21):
AMBRA1, ATG14, ATG16L1, ATG5, ATG7, BBOF1, CAMSAP3, CFAP251, CFAP46, CFAP54, CFAP70, CFAP74, CFAP91, DNAI4, DYNC2I2, EFHC1, GABARAP, PIK3R4, SPAG16, WDPCP, WDR11

Genes annotated directly: is active in, IBA (13):
LCA5L, CCDC63, DNAI7, CFAP44, LRRC51, SPATA4, CFAP184, CFAP263, BBS1, CFAP36, IFT172, DYDC2, BBS7

Genes annotated directly: part of, IEA (4):
- ARL13B (ARF like GTPase 13B)
- GLI1 (GLI family zinc finger 1)
- GLI3 (GLI family zinc finger 3)
- IFT57 (intraflagellar transport 57)

Genes annotated directly: is active in, IBA | located in, IEA (7):
DYNC2H1, HYDIN, IFT54, KIFAP3, LCA5, RP1, RSPH6A

Shown not to apply (1):
- MAPK15 (mitogen-activated protein kinase 15): located in, IDA PMID:29021280

Complexes and other annotated entities (3):
- Nexin-dynein regulatory complex: located in, NAS PMID:37258679
- Outer dynein arm-docking complex: located in, NAS PMID:35006274
- Radial spoke complex, ciliiar variant: located in, NAS PMID:36417862

Further genes annotated to more specific terms (28):
EFCAB6, ARFGEF2, DYNC1I2, SPMIP9, SPMIP8, TUBA1A, SPMIP6, IQUB, CEP162, CCDC13, DNAI3, SPMIP11, SAXO4, SPAG17, SPMIP10, DNHD1, RIBC1, CIMIP2A, MYCBPAP, IFT70B, DUSP21, KIF9, TEKTL1, TUBB4B, TEKT5,
TSSK6, SAXO2, IFT70A

Identifier: GO:0005930
Synonyms: ciliary axoneme; cilium axoneme; flagellar axoneme; flagellum axoneme
Parent terms: is a cellular anatomical structure; part of cytoskeleton; part of ciliary plasm
Child terms with annotated genes: radial spoke (18); axonemal dynein complex (22); axonemal microtubule (57); axonemal nexin link (11); axonemal basal plate (1); axonemal doublet microtubule (50); proximal portion of axoneme (1); distal portion of axoneme (1); outer dynein arm docking complex (3); axonemal central apparatus (7)
